negative regulation of termination of DNA-templated transcription
Arabidopsis thaliana, Gene Ontology annotations

Any process that decreases the rate, frequency or extent of DNA-dependent transcription termination, the process in which transcription is completed; the formation of phosphodiester bonds ceases, the RNA-DNA hybrid dissociates, and RNA polymerase releases the DNA.

Identifier: GO:0060567
Synonyms: negative regulation of DNA-dependent transcription, termination; negative regulation of DNA-templated transcription, termination; negative regulation of termination of DNA-dependent transcription; negative regulation of transcription termination, DNA-dependent
Parent terms: is a regulation of termination of DNA-templated transcription; is a negative regulation of protein-containing complex disassembly; is a negative regulation of DNA-templated transcription
Regulates: negatively regulates DNA-templated transcription termination
Aspect: biological process
Evidence codes: IDA direct assay

Genes annotated directly (1):
- GR-RBP2 (glycine-rich RNA-binding protein 2): acts upstream of, IDA PMID:17376161
